# nuclear telomere cap complex

Organism: Xenopus tropicalis
Source: Gene Ontology annotations
Aspect: cellular component
Evidence codes: IBA biological aspect of ancestor; IEA electronic annotation

A complex of DNA and protein located at the end of a linear chromosome in the nucleus that protects and stabilizes a linear chromosome.

Genes annotated directly (3):
- acd (ACD shelterin complex subunit and telomerase recruitment factor): part of, IEA
- pot1 (protection of telomeres 1): part of, IBA
- terf1 (telomeric repeat binding factor (NIMA-interacting) 1): part of, IEA; IBA

Further genes annotated to more specific terms (6):
- ctc1 (CTS telomere maintenance complex component 1)
- stn1 (STN1, CST complex subunit)
- ten1 (TEN1 CST complex subunit)
- terf2 (telomeric repeat binding factor 2)
- terf2ip (TERF2 interacting protein)
- tinf2 (TERF1 (TRF1)-interacting nuclear factor 2)

Identifier: GO:0000783
Parent terms: is a telomere cap complex; is a nuclear protein-containing complex
Child terms with annotated genes: shelterin complex (4); CST complex (3)
